Disease: endometrial adenocarcinoma
Species: Saccharomyces cerevisiae S288C
Database: Alliance of Genome Resources disease annotations
Description: An endometrial carcinoma that derives from epithelial cells of glandular origin.
Identifier: DOID:2870
Synonyms: adenocarcinoma of endometrium; adenocarcinoma of the endometrium; adenocarcinoma of uterus; EEC; endometrial adenoacanthoma; endometrial endometrioid adenocarcinoma
Parent terms: is a adenocarcinoma; is a Endometrioid Carcinomas
Child terms with annotated genes: endometrial serous adenocarcinoma (1)
Evidence codes: IEA electronic annotation

Associated genes (7):
- BET1 (Bet1p): marker via orthology, IEA based on BET1L (Hsa)
- FUS3 (mitogen-activated serine/threonine-protein kinase FUS3): implicated via orthology, IEA based on MAPK1 (Hsa), MAPK3 (Hsa)
- KSS1 (mitogen-activated serine/threonine-protein kinase KSS1): implicated via orthology, IEA based on MAPK1 (Hsa), MAPK3 (Hsa)
- RNR2 (ribonucleotide-diphosphate reductase subunit RNR2): implicated via orthology, IEA based on Rrm2 (Rno)
- RNR4 (ribonucleotide-diphosphate reductase subunit RNR4): implicated via orthology, IEA based on Rrm2 (Rno)
- SFT1 (Sft1p): marker via orthology, IEA based on BET1L (Hsa)
- STP22 (ubiquitin-binding ESCRT-I subunit protein STP22): implicated via orthology, IEA based on TSG101 (Hsa)

Further genes annotated to more specific terms (1):
- POL2 (DNA polymerase epsilon catalytic subunit)
